Organism: Homo sapiens
Source: Harmonizome dataset GeneSigDB Published Gene Signatures
Set type: PubMedID
Association: gene-PubMedID associations by PubMedID of publication reporting gene signature
Measurement: association by data aggregation

Genes (39):
- ABL1 (ABL proto-oncogene 1, non-receptor tyrosine kinase)
- ALKBH1 (alkB homolog 1, histone H2A dioxygenase)
- BIK (BCL2 interacting killer)
- BTG2 (BTG anti-proliferation factor 2)
- CASP9 (caspase 9)
- COL18A1 (collagen type XVIII alpha 1 chain)
- COL4A2 (collagen type IV alpha 2 chain)
- DTYMK (deoxythymidylate kinase)
- FOSL2 (FOS like 2, AP-1 transcription factor subunit)
- GNRHR (gonadotropin releasing hormone receptor)
- HGFAC (HGF activator)
- HLA-DOA (major histocompatibility complex, class II, DO alpha)
- HMMR (hyaluronan mediated motility receptor)
- IL1RN (interleukin 1 receptor antagonist)
- KRT13 (keratin 13)
- KRT4 (keratin 4)
- LAMA4 (laminin subunit alpha 4)
- MAP3K14 (mitogen-activated protein kinase kinase kinase 14)
- MTOR (mechanistic target of rapamycin kinase)
- MXD4 (MAX dimerization protein 4)
- MYCN (MYCN proto-oncogene, bHLH transcription factor)
- NCOR2 (nuclear receptor corepressor 2)
- NME3 (NME/NM23 nucleoside diphosphate kinase 3)
- NOTCH4 (notch receptor 4)
- PLCB4 (phospholipase C beta 4)
- PPP2R5B (protein phosphatase 2 regulatory subunit B'beta)
- RARG (retinoic acid receptor gamma)
- SEMA3F (semaphorin 3F)
- SERPINB2 (serpin family B member 2)
- SFRP5 (secreted frizzled related protein 5)
- STAM (signal transducing adaptor molecule)
- THBS2 (thrombospondin 2)
- TIMP3 (TIMP metallopeptidase inhibitor 3)
- TP53BP2 (tumor protein p53 binding protein 2)
- TYRP1 (tyrosinase related protein 1)
- UGT2B15 (UDP glucuronosyltransferase family 2 member B15)
- VAV1 (vav guanine nucleotide exchange factor 1)
- VCAN (versican)
- ZYX (zyxin)

Gene set: 12115547-Table2
Study: PMID:12115547
Link: http://genesigdb.org/genesigdb/signaturedetail.jsp?signatureId=12115547-Table2
